Organism: Homo sapiens
Source: Harmonizome dataset HMDB Metabolites of Enzymes
Set type: metabolite
Association: protein-metabolite associations by manual literature curation
Measurement: association by literature curation

Genes (34):
APOA1, APOA4, APOA5, APOB, APOC3, APOE, CD36, CEL, CES1, CETP, CPT1A, CPT1B, CPT2, DGAT1, DGAT2, LIPA, LIPC, LIPE, LIPF, LIPG, LPL, MGLL, MOGAT1, MOGAT2, MOGAT3,
MTTP, P4HB, PLB1, PNLIP, PNLIPRP1, PNLIPRP2, PNPLA3, PNPLA4, SLC27A1

Gene set: TG(22:0/18:1(9Z)/20:2n6)
Link: http://www.hmdb.ca/metabolites/HMDB46518
